Organism: Homo sapiens
Source: CellMarker 2.0
Tissue: Bile duct
Condition: Cholangiocarcinoma

Marker genes (4):
- CD27 (CD27 molecule): experiment (PMID 33841428)
- CD38 (CD38 molecule): experiment (PMID 33841428)
- CD79A (CD79a molecule): experiment (PMID 33841428)
- RNA_PNOC: experiment (PMID 33841428)

Cell type: Naive B Cell, Bile duct, Cholangiocarcinoma
Cell Ontology: CL:0000788
Papers: PNOC Expressed by B Cells in Cholangiocarcinoma Was Survival Related and LAIR2 Could Be a T Cell Exhaustion Biomarker in Tumor Microenvironment: Characterization of Immune Microenvironment Combining Single-Cell and Bulk Sequencing Technology. Frontiers in immunology 2021 (PMID 33841428)
